Organism: Homo sapiens
Source: MSigDB 2026.2.Hs, Human Phenotype Ontology

Members (328):
MYL2 COL2A1 TBL2 CD96 EYA1 KIF22 CHRM3 POLR3B RREB1 FANCC B3GAT3 ERI1 IL6ST LIMK1 SLX4 SHROOM4 CLTCL1 TELO2 ERCC1 SNRPB COL6A3 NGLY1 CANT1 DONSON ATP7A
OCRL ERMARD ZIC2 ATP6V0A2 KDM6A CFL2 ARF1 COL6A2 FBN2 SLC35B2 NSDHL PRDM5 ATAD1 DPYSL5 LETM1 ARVCF PIK3CA RFC2 GLI2 COMT FANCA PALB2 ZIC3 ZNF469 NOTCH2
FANCE NCF1 KMT2D SIX3 CREBBP HIRA CCDC8 TOR1A SYNE1 FANCD2 LMX1B SPARC UBE2T MBTPS2 SF3B4 UFD1 TBCD NEDD4L GJA1 ATR FLI1 COL25A1 DNAJC21 HK1 LMOD3
THRA ARNT2 GLRA1 ABCC9 GEMIN4 FANCB RECQL4 DST IFIH1 FKBP6 PPP2R5D DHCR7 CCDC47 VAC14 FGF8 AKT1 MACF1 WNT7A GLRB UBE3B BAZ1B CHRNG MED16 ZMPSTE24 AEBP1
PYCR2 SLC2A10 GPC4 HACD1 PHLDB1 SOX9 TNNT3 SCYL2 WDR83OS XPO1 GPC3 MAD2L2 VPS37D TBX4 EBF3 CLIP2 PIGL MAU2 HNRNPH1 ARFGEF2 HOXA11 SEC31A NIPBL KLHL41 CUL7
GORAB OSGEP GAS1 STXBP1 POMT1 MYH8 FAAP100 AFF3 HSPG2 VIPAS39 PKDCC FANCL FGFRL1 CTBP1 FLNA CSGALNACT1 FLNB CDON COL1A2 ALDH3A2 FANCG SLC6A9 RBM8A DVL1 SCN4A
XRCC2 METTL27 ECEL1 BRIP1 TMTC3 EXOSC3 RYR3 PLCH1 ZC4H2 PTRH2 FANCM SMC1A NAA10 USP9X BPNT2 ATP6V1A NKX3-2 SELENON SIX1 EBP DHODH PAFAH1B1 CLCN3 TPM2 HDAC4
HACE1 JMJD1C TBX15 SHH RNU4ATAC EIF4A3 EFEMP2 COL1A1 LARGE1 SMOC1 TONSL AARS1 MAB21L2 CPLX1 SLC12A2 WNT5A LTBP1 GNPTAB BRCA2 COL12A1 PLOD1 MKKS CEP85L BRD4 BRCA1
ALG9 IFT56 KAT6B DLL1 COL3A1 PRKACB COX8A IARS2 ERGIC1 SMO RAD21 FUT8 MYH3 B3GALT6 SIL1 PYCR1 APC EIF2AK3 GTF2IRD1 CHST11 TGIF1 ACTA1 FOXH1 LRP4 ELN
STIL FKRP LONP1 PTCH1 RUNX2 COL27A1 XYLT1 LMNA VPS33B UBE2A FHL1 GSC COLEC11 DVL3 BCL11A YY1 COL6A1 ROR2 NEB DSTYK COL5A2 LRP1 RBMX MCTP2 MAP3K20
COLEC10 ERCC4 SLC10A7 RAD51 GTF2IRD2 RNU6ATAC STAG2 CHST3 FANCF GMPPB SCARF2 BICD2 KANSL1 PUF60 GPHN CRNKL1 POMT2 HPRT1 FANCI PORCN TMEM270 EIF4H LRP6 SLC35A3 KDM6B
RYR1 RAD51C RNU5B-1 MAP3K7 COL5A1 FGFR1 UBA2 OBSL1 NODAL SLC6A5 FZD2 NSD2 TRIM33 HDAC8 GP1BB SLC26A2 ATP6V1E1 TSHZ3 DNAJC30 NFIX SMC3 IPO8 BUD23 RFWD3 SEC24C
FBLN1 C12orf57 YWHAE FBLN5 WNK3 MAP1B EP300 MASP1 CRIPTO AHDC1 ALDH18A1 SKOR2 ITGA7 TFE3 REL TPM3 GTF2I STX1A FIG4 GDF5 DISP1 TBX1 UNC13A TRIM8 FBXO22
EXOC6B PIEZO2 GLI3

Set: HP_LOWER_EXTREMITY_JOINT_DISLOCATION
Lower extremity joint dislocation. Displacement or malalignment of one or more joints in the lower extremity (leg). [https://orcid.org/0000-0002-0736-9199]
Exact source: HP:0030311
